Organism: Homo sapiens
Source: miEAA, GO Annotations indirect mature

microRNAs (953):
hsa-let-7a-2-3p, hsa-let-7a-5p, hsa-let-7b-5p, hsa-let-7c-5p, hsa-let-7d-5p, hsa-let-7e-5p, hsa-let-7f-5p, hsa-let-7g-3p, hsa-let-7g-5p, hsa-let-7i-5p, hsa-miR-1-3p, hsa-miR-100-3p, hsa-miR-100-5p, hsa-miR-101-3p, hsa-miR-101-5p, hsa-miR-103a-2-5p, hsa-miR-103a-3p, hsa-miR-105-5p, hsa-miR-106a-5p, hsa-miR-106b-3p, hsa-miR-106b-5p, hsa-miR-107, hsa-miR-10a-5p, hsa-miR-10b-3p, hsa-miR-10b-5p,
hsa-miR-1183, hsa-miR-1184, hsa-miR-1206, hsa-miR-1207-5p, hsa-miR-122-5p, hsa-miR-1224-3p, hsa-miR-1225-3p, hsa-miR-1225-5p, hsa-miR-1226-3p, hsa-miR-1229-3p, hsa-miR-1229-5p, hsa-miR-122b-3p, hsa-miR-122b-5p, hsa-miR-1233-3p, hsa-miR-1233-5p, hsa-miR-1237-3p, hsa-miR-124-3p, hsa-miR-1244, hsa-miR-1247-3p, hsa-miR-1248, hsa-miR-1249-5p, hsa-miR-1250-3p, hsa-miR-1252-3p, hsa-miR-1257, hsa-miR-125b-5p,
hsa-miR-126-3p, hsa-miR-126-5p, hsa-miR-1266-3p, hsa-miR-127-5p, hsa-miR-1273h-5p, hsa-miR-1276, hsa-miR-1277-5p, hsa-miR-128-3p, hsa-miR-1283, hsa-miR-1285-5p, hsa-miR-1287-3p, hsa-miR-1289, hsa-miR-129-1-3p, hsa-miR-129-2-3p, hsa-miR-129-5p, hsa-miR-1295b-5p, hsa-miR-1296-5p, hsa-miR-1301-3p, hsa-miR-1302, hsa-miR-1303, hsa-miR-1304-3p, hsa-miR-1306-3p, hsa-miR-130a-3p, hsa-miR-130b-3p, hsa-miR-130b-5p,
hsa-miR-132-3p, hsa-miR-1321, hsa-miR-1322, hsa-miR-1323, hsa-miR-133a-3p, hsa-miR-133a-5p, hsa-miR-133b, hsa-miR-135a-3p, hsa-miR-135a-5p, hsa-miR-135b-3p, hsa-miR-135b-5p, hsa-miR-136-5p, hsa-miR-138-5p, hsa-miR-139-5p, hsa-miR-140-3p, hsa-miR-141-5p, hsa-miR-142-3p, hsa-miR-142-5p, hsa-miR-143-5p, hsa-miR-144-3p, hsa-miR-144-5p, hsa-miR-145-5p, hsa-miR-1468-3p, hsa-miR-146a-5p, hsa-miR-1470,
hsa-miR-147a, hsa-miR-148a-3p, hsa-miR-148b-3p, hsa-miR-148b-5p, hsa-miR-149-3p, hsa-miR-149-5p, hsa-miR-150-5p, hsa-miR-152-3p, hsa-miR-152-5p, hsa-miR-153-5p, hsa-miR-154-5p, hsa-miR-155-5p, hsa-miR-15a-3p, hsa-miR-15a-5p, hsa-miR-15b-5p, hsa-miR-16-5p, hsa-miR-17-5p, hsa-miR-181a-5p, hsa-miR-181b-5p, hsa-miR-181c-5p, hsa-miR-181d-5p, hsa-miR-182-3p, hsa-miR-182-5p, hsa-miR-1827, hsa-miR-183-3p,
hsa-miR-183-5p, hsa-miR-185-5p, hsa-miR-186-5p, hsa-miR-187-3p, hsa-miR-187-5p, hsa-miR-188-3p, hsa-miR-188-5p, hsa-miR-18a-3p, hsa-miR-18a-5p, hsa-miR-1908-5p, hsa-miR-190a-3p, hsa-miR-190a-5p, hsa-miR-190b-5p, hsa-miR-1910-5p, hsa-miR-1911-5p, hsa-miR-1912-3p, hsa-miR-1914-3p, hsa-miR-1914-5p, hsa-miR-1915-3p, hsa-miR-192-5p, hsa-miR-193a-3p, hsa-miR-193b-3p, hsa-miR-193b-5p, hsa-miR-195-5p, hsa-miR-196a-5p,
hsa-miR-196b-5p, hsa-miR-197-3p, hsa-miR-1976, hsa-miR-199a-3p, hsa-miR-199b-3p, hsa-miR-19a-3p, hsa-miR-19b-3p, hsa-miR-200a-3p, hsa-miR-200b-3p, hsa-miR-200c-3p, hsa-miR-203a-3p, hsa-miR-203a-5p, hsa-miR-204-3p, hsa-miR-204-5p, hsa-miR-2053, hsa-miR-206, hsa-miR-208a-5p, hsa-miR-208b-5p, hsa-miR-20a-5p, hsa-miR-20b-5p, hsa-miR-21-3p, hsa-miR-21-5p, hsa-miR-210-3p, hsa-miR-211-5p, hsa-miR-2110,
hsa-miR-2113, hsa-miR-2115-3p, hsa-miR-2116-5p, hsa-miR-212-3p, hsa-miR-212-5p, hsa-miR-214-3p, hsa-miR-214-5p, hsa-miR-215-3p, hsa-miR-215-5p, hsa-miR-216a-5p, hsa-miR-216b-3p, hsa-miR-216b-5p, hsa-miR-218-1-3p, hsa-miR-218-2-3p, hsa-miR-218-5p, hsa-miR-219a-2-3p, hsa-miR-219b-3p, hsa-miR-22-3p, hsa-miR-22-5p, hsa-miR-221-3p, hsa-miR-222-3p, hsa-miR-222-5p, hsa-miR-223-3p, hsa-miR-2276-3p, hsa-miR-2276-5p,
hsa-miR-2277-5p, hsa-miR-2278, hsa-miR-23a-3p, hsa-miR-23b-3p, hsa-miR-24-1-5p, hsa-miR-24-2-5p, hsa-miR-24-3p, hsa-miR-2467-3p, hsa-miR-2467-5p, hsa-miR-25-3p, hsa-miR-26a-1-3p, hsa-miR-26a-2-3p, hsa-miR-26a-5p, hsa-miR-26b-5p, hsa-miR-27a-3p, hsa-miR-2909, hsa-miR-296-5p, hsa-miR-299-3p, hsa-miR-29b-2-5p, hsa-miR-29b-3p, hsa-miR-300, hsa-miR-301a-3p, hsa-miR-301b-3p, hsa-miR-302a-3p, hsa-miR-302b-3p,
hsa-miR-302c-3p, hsa-miR-302c-5p, hsa-miR-302d-3p, hsa-miR-302e, hsa-miR-302f, hsa-miR-3074-5p, hsa-miR-30a-3p, hsa-miR-30a-5p, hsa-miR-30b-3p, hsa-miR-30b-5p, hsa-miR-30c-5p, hsa-miR-30d-3p, hsa-miR-30d-5p, hsa-miR-30e-3p, hsa-miR-30e-5p, hsa-miR-31-3p, hsa-miR-31-5p, hsa-miR-3117-5p, hsa-miR-3119, hsa-miR-3120-3p, hsa-miR-3120-5p, hsa-miR-3121-3p, hsa-miR-3121-5p, hsa-miR-3122, hsa-miR-3123,
hsa-miR-3124-3p, hsa-miR-3125, hsa-miR-3127-3p, hsa-miR-3127-5p, hsa-miR-3128, hsa-miR-3129-5p, hsa-miR-3133, hsa-miR-3135b, hsa-miR-3137, hsa-miR-3140-3p, hsa-miR-3148, hsa-miR-3150a-3p, hsa-miR-3150b-3p, hsa-miR-3152-5p, hsa-miR-3153, hsa-miR-3155a, hsa-miR-3155b, hsa-miR-3162-5p, hsa-miR-3163, hsa-miR-3168, hsa-miR-3177-5p, hsa-miR-3178, hsa-miR-3179, hsa-miR-3180, hsa-miR-3180-3p,
hsa-miR-3180-5p, hsa-miR-3183, hsa-miR-3188, hsa-miR-3190-5p, hsa-miR-3192-5p, hsa-miR-3196, hsa-miR-3198, hsa-miR-3199, hsa-miR-32-3p, hsa-miR-32-5p, hsa-miR-3200-3p, hsa-miR-3202, hsa-miR-320a-3p, hsa-miR-320b, hsa-miR-320c, hsa-miR-320d, hsa-miR-323a-3p, hsa-miR-324-3p, hsa-miR-324-5p, hsa-miR-329-5p, hsa-miR-331-3p, hsa-miR-335-3p, hsa-miR-335-5p, hsa-miR-339-5p, hsa-miR-33a-5p,
hsa-miR-340-5p, hsa-miR-342-5p, hsa-miR-34a-3p, hsa-miR-34a-5p, hsa-miR-3529-3p, hsa-miR-3609, hsa-miR-361-5p, hsa-miR-3613-3p, hsa-miR-3614-3p, hsa-miR-3616-3p, hsa-miR-3622a-3p, hsa-miR-3622b-3p, hsa-miR-3622b-5p, hsa-miR-363-3p, hsa-miR-3646, hsa-miR-3650, hsa-miR-3651, hsa-miR-3652, hsa-miR-3657, hsa-miR-3658, hsa-miR-3662, hsa-miR-3665, hsa-miR-3666, hsa-miR-3667-3p, hsa-miR-3668,
hsa-miR-367-3p, hsa-miR-3671, hsa-miR-3675-5p, hsa-miR-3678-3p, hsa-miR-3679-3p, hsa-miR-3684, hsa-miR-3686, hsa-miR-3688-3p, hsa-miR-3689a-3p, hsa-miR-3689b-3p, hsa-miR-3689c, hsa-miR-3689d, hsa-miR-370-3p, hsa-miR-3714, hsa-miR-371a-5p, hsa-miR-371b-3p, hsa-miR-372-3p, hsa-miR-373-3p, hsa-miR-374a-5p, hsa-miR-374b-5p, hsa-miR-374c-5p, hsa-miR-375-3p, hsa-miR-376c-3p, hsa-miR-377-3p, hsa-miR-377-5p,
hsa-miR-379-3p, hsa-miR-380-3p, hsa-miR-380-5p, hsa-miR-382-3p, hsa-miR-382-5p, hsa-miR-3910, hsa-miR-3913-5p, hsa-miR-3914, hsa-miR-3916, hsa-miR-3919, hsa-miR-3922-5p, hsa-miR-3925-3p, hsa-miR-3926, hsa-miR-3927-3p, hsa-miR-3928-3p, hsa-miR-3929, hsa-miR-3940-3p, hsa-miR-3942-3p, hsa-miR-3942-5p, hsa-miR-3943, hsa-miR-3974, hsa-miR-3975, hsa-miR-410-3p, hsa-miR-411-3p, hsa-miR-411-5p,
hsa-miR-412-3p, hsa-miR-421, hsa-miR-423-3p, hsa-miR-424-5p, hsa-miR-425-5p, hsa-miR-4255, hsa-miR-4258, hsa-miR-4260, hsa-miR-4264, hsa-miR-4270, hsa-miR-4271, hsa-miR-4273, hsa-miR-4278, hsa-miR-4281, hsa-miR-4282, hsa-miR-4289, hsa-miR-4292, hsa-miR-4294, hsa-miR-4295, hsa-miR-4297, hsa-miR-4298, hsa-miR-4306, hsa-miR-4308, hsa-miR-4309, hsa-miR-4310,
hsa-miR-4311, hsa-miR-4314, hsa-miR-432-5p, hsa-miR-4323, hsa-miR-4421, hsa-miR-4422, hsa-miR-4428, hsa-miR-4429, hsa-miR-4430, hsa-miR-4433a-3p, hsa-miR-4441, hsa-miR-4443, hsa-miR-4446-3p, hsa-miR-4446-5p, hsa-miR-4450, hsa-miR-4452, hsa-miR-4455, hsa-miR-4457, hsa-miR-4458, hsa-miR-4463, hsa-miR-4464, hsa-miR-4467, hsa-miR-4468, hsa-miR-4469, hsa-miR-4470,
hsa-miR-4474-5p, hsa-miR-4476, hsa-miR-4478, hsa-miR-4480, hsa-miR-4489, hsa-miR-4490, hsa-miR-4491, hsa-miR-4492, hsa-miR-4494, hsa-miR-4495, hsa-miR-4498, hsa-miR-4499, hsa-miR-4500, hsa-miR-4503, hsa-miR-4509, hsa-miR-450a-2-3p, hsa-miR-450b-3p, hsa-miR-4519, hsa-miR-4524a-5p, hsa-miR-4524b-3p, hsa-miR-4524b-5p, hsa-miR-4528, hsa-miR-4536-5p, hsa-miR-454-3p, hsa-miR-455-3p,
hsa-miR-4641, hsa-miR-4643, hsa-miR-4644, hsa-miR-4645-3p, hsa-miR-4646-5p, hsa-miR-4649-3p, hsa-miR-4649-5p, hsa-miR-4650-3p, hsa-miR-4651, hsa-miR-4652-5p, hsa-miR-4657, hsa-miR-466, hsa-miR-4660, hsa-miR-4662a-5p, hsa-miR-4663, hsa-miR-4664-5p, hsa-miR-4666a-3p, hsa-miR-4667-3p, hsa-miR-4668-3p, hsa-miR-4668-5p, hsa-miR-4669, hsa-miR-4677-3p, hsa-miR-4677-5p, hsa-miR-4679, hsa-miR-4680-5p,
hsa-miR-4684-5p, hsa-miR-4689, hsa-miR-4691-5p, hsa-miR-4693-3p, hsa-miR-4695-3p, hsa-miR-4698, hsa-miR-4699-3p, hsa-miR-4703-3p, hsa-miR-4703-5p, hsa-miR-4708-3p, hsa-miR-4713-5p, hsa-miR-4714-3p, hsa-miR-4716-3p, hsa-miR-4716-5p, hsa-miR-4719, hsa-miR-4720-3p, hsa-miR-4720-5p, hsa-miR-4721, hsa-miR-4722-5p, hsa-miR-4723-3p, hsa-miR-4724-5p, hsa-miR-4725-3p, hsa-miR-4726-3p, hsa-miR-4728-5p, hsa-miR-4732-5p,
hsa-miR-4736, hsa-miR-4739, hsa-miR-4744, hsa-miR-4747-5p, hsa-miR-4748, hsa-miR-4751, hsa-miR-4753-3p, hsa-miR-4753-5p, hsa-miR-4755-3p, hsa-miR-4755-5p, hsa-miR-4756-3p, hsa-miR-4756-5p, hsa-miR-4760-3p, hsa-miR-4763-3p, hsa-miR-4766-5p, hsa-miR-4768-3p, hsa-miR-4768-5p, hsa-miR-4772-3p, hsa-miR-4773, hsa-miR-4774-3p, hsa-miR-4775, hsa-miR-4777-3p, hsa-miR-4778-3p, hsa-miR-4778-5p, hsa-miR-4779,
hsa-miR-4784, hsa-miR-4787-5p, hsa-miR-4789-3p, hsa-miR-4789-5p, hsa-miR-4790-3p, hsa-miR-4795-3p, hsa-miR-4796-3p, hsa-miR-4797-3p, hsa-miR-4797-5p, hsa-miR-4799-3p, hsa-miR-4799-5p, hsa-miR-4802-3p, hsa-miR-4804-3p, hsa-miR-483-3p, hsa-miR-484, hsa-miR-485-5p, hsa-miR-486-3p, hsa-miR-486-5p, hsa-miR-489-5p, hsa-miR-490-3p, hsa-miR-491-5p, hsa-miR-493-3p, hsa-miR-493-5p, hsa-miR-494-3p, hsa-miR-497-5p,
hsa-miR-5001-3p, hsa-miR-5001-5p, hsa-miR-5003-5p, hsa-miR-5006-3p, hsa-miR-5007-3p, hsa-miR-5009-3p, hsa-miR-500b-3p, hsa-miR-501-5p, hsa-miR-5010-3p, hsa-miR-5011-5p, hsa-miR-503-5p, hsa-miR-504-3p, hsa-miR-5047, hsa-miR-505-3p, hsa-miR-505-5p, hsa-miR-506-3p, hsa-miR-506-5p, hsa-miR-508-5p, hsa-miR-5087, hsa-miR-5088-3p, hsa-miR-5089-3p, hsa-miR-5089-5p, hsa-miR-509-3-5p, hsa-miR-5093, hsa-miR-510-3p,
hsa-miR-511-3p, hsa-miR-512-3p, hsa-miR-512-5p, hsa-miR-513c-5p, hsa-miR-514a-3p, hsa-miR-514b-3p, hsa-miR-514b-5p, hsa-miR-515-5p, hsa-miR-5189-3p, hsa-miR-518a-5p, hsa-miR-5193, hsa-miR-5194, hsa-miR-5196-3p, hsa-miR-5196-5p, hsa-miR-519a-3p, hsa-miR-519b-3p, hsa-miR-519c-3p, hsa-miR-519d-3p, hsa-miR-519d-5p, hsa-miR-519e-5p, hsa-miR-520a-3p, hsa-miR-520a-5p, hsa-miR-520b-3p, hsa-miR-520c-3p, hsa-miR-520d-3p,
hsa-miR-520d-5p, hsa-miR-520e-3p, hsa-miR-520f-3p, hsa-miR-520f-5p, hsa-miR-520g-3p, hsa-miR-520h, hsa-miR-524-5p, hsa-miR-525-5p, hsa-miR-526b-3p, hsa-miR-526b-5p, hsa-miR-527, hsa-miR-532-3p, hsa-miR-539-5p, hsa-miR-542-3p, hsa-miR-548aa, hsa-miR-548ac, hsa-miR-548ae-3p, hsa-miR-548ah-3p, hsa-miR-548ah-5p, hsa-miR-548aj-3p, hsa-miR-548aj-5p, hsa-miR-548am-3p, hsa-miR-548ao-5p, hsa-miR-548ap-3p, hsa-miR-548aq-3p,
hsa-miR-548as-3p, hsa-miR-548at-3p, hsa-miR-548at-5p, hsa-miR-548aw, hsa-miR-548ax, hsa-miR-548ay-3p, hsa-miR-548az-5p, hsa-miR-548bb-3p, hsa-miR-548c-3p, hsa-miR-548d-3p, hsa-miR-548e-5p, hsa-miR-548f-5p, hsa-miR-548g-5p, hsa-miR-548h-3p, hsa-miR-548j-3p, hsa-miR-548n, hsa-miR-548o-3p, hsa-miR-548s, hsa-miR-548t-3p, hsa-miR-548t-5p, hsa-miR-548u, hsa-miR-548v, hsa-miR-548x-3p, hsa-miR-548x-5p, hsa-miR-548z,
hsa-miR-551b-5p, hsa-miR-552-3p, hsa-miR-552-5p, hsa-miR-554, hsa-miR-555, hsa-miR-556-5p, hsa-miR-5572, hsa-miR-5580-3p, hsa-miR-5581-5p, hsa-miR-5582-3p, hsa-miR-5584-3p, hsa-miR-5584-5p, hsa-miR-5585-3p, hsa-miR-5585-5p, hsa-miR-5586-3p, hsa-miR-5586-5p, hsa-miR-5588-3p, hsa-miR-5588-5p, hsa-miR-5590-3p, hsa-miR-561-3p, hsa-miR-563, hsa-miR-564, hsa-miR-568, hsa-miR-5680, hsa-miR-5681b,
hsa-miR-5683, hsa-miR-5687, hsa-miR-5690, hsa-miR-5692a, hsa-miR-5692b, hsa-miR-5692c, hsa-miR-5693, hsa-miR-5695, hsa-miR-5698, hsa-miR-5699-3p, hsa-miR-570-3p, hsa-miR-574-5p, hsa-miR-576-3p, hsa-miR-580-3p, hsa-miR-580-5p, hsa-miR-581, hsa-miR-583, hsa-miR-584-3p, hsa-miR-584-5p, hsa-miR-589-3p, hsa-miR-590-3p, hsa-miR-591, hsa-miR-593-3p, hsa-miR-593-5p, hsa-miR-595,
hsa-miR-596, hsa-miR-597-3p, hsa-miR-598-5p, hsa-miR-603, hsa-miR-605-5p, hsa-miR-607, hsa-miR-6074, hsa-miR-6077, hsa-miR-608, hsa-miR-6083, hsa-miR-6085, hsa-miR-6086, hsa-miR-610, hsa-miR-6124, hsa-miR-613, hsa-miR-6131, hsa-miR-615-3p, hsa-miR-619-5p, hsa-miR-622, hsa-miR-623, hsa-miR-624-3p, hsa-miR-625-3p, hsa-miR-627-3p, hsa-miR-629-3p, hsa-miR-629-5p,
hsa-miR-633, hsa-miR-636, hsa-miR-642a-3p, hsa-miR-642a-5p, hsa-miR-642b-3p, hsa-miR-646, hsa-miR-648, hsa-miR-649, hsa-miR-6499-3p, hsa-miR-6500-3p, hsa-miR-6501-3p, hsa-miR-6502-3p, hsa-miR-6504-3p, hsa-miR-6505-5p, hsa-miR-6506-5p, hsa-miR-6507-3p, hsa-miR-6507-5p, hsa-miR-651-5p, hsa-miR-6511a-3p, hsa-miR-6511b-3p, hsa-miR-6513-3p, hsa-miR-6513-5p, hsa-miR-6514-3p, hsa-miR-6515-5p, hsa-miR-6516-3p,
hsa-miR-655-3p, hsa-miR-655-5p, hsa-miR-656-3p, hsa-miR-657, hsa-miR-659-3p, hsa-miR-663a, hsa-miR-665, hsa-miR-6715b-3p, hsa-miR-6716-5p, hsa-miR-6728-5p, hsa-miR-6729-5p, hsa-miR-6731-5p, hsa-miR-6732-3p, hsa-miR-6732-5p, hsa-miR-6733-5p, hsa-miR-6734-3p, hsa-miR-6736-3p, hsa-miR-6737-5p, hsa-miR-6738-5p, hsa-miR-6739-3p, hsa-miR-6739-5p, hsa-miR-6740-3p, hsa-miR-6742-5p, hsa-miR-6746-5p, hsa-miR-6747-5p,
hsa-miR-6749-3p, hsa-miR-6750-3p, hsa-miR-6750-5p, hsa-miR-6752-5p, hsa-miR-6753-5p, hsa-miR-6754-5p, hsa-miR-6755-5p, hsa-miR-6756-3p, hsa-miR-6756-5p, hsa-miR-6757-3p, hsa-miR-6758-3p, hsa-miR-6758-5p, hsa-miR-6760-5p, hsa-miR-6763-5p, hsa-miR-6764-5p, hsa-miR-6765-3p, hsa-miR-6766-5p, hsa-miR-6768-3p, hsa-miR-6769a-3p, hsa-miR-6769b-3p, hsa-miR-6770-3p, hsa-miR-6771-5p, hsa-miR-6773-3p, hsa-miR-6777-3p, hsa-miR-6778-3p,
hsa-miR-6778-5p, hsa-miR-6779-5p, hsa-miR-6780a-3p, hsa-miR-6780a-5p, hsa-miR-6780b-5p, hsa-miR-6783-5p, hsa-miR-6784-3p, hsa-miR-6785-5p, hsa-miR-6787-3p, hsa-miR-6787-5p, hsa-miR-6791-3p, hsa-miR-6791-5p, hsa-miR-6792-3p, hsa-miR-6792-5p, hsa-miR-6793-3p, hsa-miR-6794-5p, hsa-miR-6795-5p, hsa-miR-6796-3p, hsa-miR-6797-5p, hsa-miR-6799-5p, hsa-miR-6801-5p, hsa-miR-6805-5p, hsa-miR-6807-5p, hsa-miR-6808-3p, hsa-miR-6808-5p,
hsa-miR-6810-5p, hsa-miR-6811-3p, hsa-miR-6812-5p, hsa-miR-6813-3p, hsa-miR-6813-5p, hsa-miR-6815-3p, hsa-miR-6816-5p, hsa-miR-6817-3p, hsa-miR-6818-5p, hsa-miR-6819-5p, hsa-miR-6822-5p, hsa-miR-6823-5p, hsa-miR-6827-5p, hsa-miR-6829-3p, hsa-miR-6831-5p, hsa-miR-6832-5p, hsa-miR-6833-3p, hsa-miR-6835-3p, hsa-miR-6836-3p, hsa-miR-6838-5p, hsa-miR-6840-3p, hsa-miR-6842-5p, hsa-miR-6845-3p, hsa-miR-6847-3p, hsa-miR-6849-3p,
hsa-miR-6851-5p, hsa-miR-6853-3p, hsa-miR-6854-3p, hsa-miR-6856-5p, hsa-miR-6857-5p, hsa-miR-6858-5p, hsa-miR-6859-5p, hsa-miR-6862-3p, hsa-miR-6866-3p, hsa-miR-6867-3p, hsa-miR-6867-5p, hsa-miR-6868-3p, hsa-miR-6868-5p, hsa-miR-6871-5p, hsa-miR-6873-3p, hsa-miR-6874-3p, hsa-miR-6875-3p, hsa-miR-6876-5p, hsa-miR-6879-3p, hsa-miR-6880-5p, hsa-miR-6881-3p, hsa-miR-6882-5p, hsa-miR-6883-5p, hsa-miR-6884-5p, hsa-miR-6886-3p,
hsa-miR-6887-3p, hsa-miR-6887-5p, hsa-miR-6888-3p, hsa-miR-6890-3p, hsa-miR-6892-3p, hsa-miR-6893-3p, hsa-miR-6893-5p, hsa-miR-6895-3p, hsa-miR-7-1-3p, hsa-miR-7-2-3p, hsa-miR-7-5p, hsa-miR-708-5p, hsa-miR-7106-5p, hsa-miR-7110-3p, hsa-miR-7110-5p, hsa-miR-7111-3p, hsa-miR-7150, hsa-miR-7152-5p, hsa-miR-7156-3p, hsa-miR-7156-5p, hsa-miR-7157-5p, hsa-miR-7158-5p, hsa-miR-7159-3p, hsa-miR-7160-5p, hsa-miR-7161-5p,
hsa-miR-744-5p, hsa-miR-758-5p, hsa-miR-760, hsa-miR-762, hsa-miR-765, hsa-miR-766-5p, hsa-miR-769-3p, hsa-miR-7844-5p, hsa-miR-7849-3p, hsa-miR-7851-3p, hsa-miR-7852-3p, hsa-miR-7853-5p, hsa-miR-7973, hsa-miR-7977, hsa-miR-7978, hsa-miR-8052, hsa-miR-8055, hsa-miR-8063, hsa-miR-8066, hsa-miR-8068, hsa-miR-8070, hsa-miR-8077, hsa-miR-8085, hsa-miR-8088, hsa-miR-8485,
hsa-miR-873-5p, hsa-miR-874-3p, hsa-miR-874-5p, hsa-miR-877-3p, hsa-miR-877-5p, hsa-miR-888-5p, hsa-miR-889-3p, hsa-miR-891a-3p, hsa-miR-892a, hsa-miR-892c-5p, hsa-miR-9-5p, hsa-miR-92a-1-5p, hsa-miR-92a-2-5p, hsa-miR-92a-3p, hsa-miR-92b-3p, hsa-miR-93-3p, hsa-miR-93-5p, hsa-miR-936, hsa-miR-940, hsa-miR-942-3p, hsa-miR-942-5p, hsa-miR-943, hsa-miR-95-5p, hsa-miR-9500, hsa-miR-96-5p,
hsa-miR-98-5p, hsa-miR-99a-3p, hsa-miR-99b-3p

microRNA set: mitotic cytokinesis (GO:0000281)
